L-fucose isomerase activity
Escherichia coli K-12, Gene Ontology annotations

Catalysis of the reaction: L-fucose = L-fuculose.

Identifier: GO:0008736
Parent terms: is a intramolecular oxidoreductase activity, interconverting aldoses and ketoses
Aspect: molecular function
Evidence codes: EXP inferred from experiment; IBA biological aspect of ancestor; IDA direct assay; IEA electronic annotation

Genes annotated directly (1):
- fucI (L-fucose isomerase): enables, IDA PMID:4632320; EXP PMID:8564401; EXP PMID:9367760; IEA; 1 more
